Organism: Homo sapiens
Source: Harmonizome dataset DGIdb Drug Targets 2026
Set type: drug
Association: protein-drug associations by data aggregation and curation
Measurement: association by data aggregation

Genes (16):
CDH1, TUBA1C, TUBB2B, TUBA3E, TUBA3C, TUBB4A, TUBA4A, TUBB3, TUBB6, TUBB8, TUBA1B, TUBA1A, TUBB4B, TUBB2A, TUBB1, TUBB

Set: FOSBRETABULIN TROMETHAMINE
Link: https://dgidb.org/results?searchType=drug&searchTerms=FOSBRETABULIN TROMETHAMINE
